Organism: Mus musculus
Source: singleCellBase
Tissue: Cortices

Markers, PMID 29220646 (2):
- Enpp6 (ectonucleotide pyrophosphatase/phosphodiesterase 6)
- Mog (myelin oligodendrocyte glycoprotein)

Markers, PMID 29220646 (1):
Pdgfra

Cell type: Oligodendrocytes, Cortices
Subtypes: Oligodendroglial precursors
Papers: Dissecting Cell-Type Composition and Activity-Dependent Transcriptional State in Mammalian Brains by Massively Parallel Single-Nucleus RNA-Seq
